Gene list: TG(22:0/20:4(5Z,8Z,11Z,14Z)/18:4(6Z,9Z,12Z,15Z))
Species: Homo sapiens
Database: Harmonizome dataset HMDB Metabolites of Enzymes
Link: http://www.hmdb.ca/metabolites/HMDB46750
Set type: metabolite
Association: protein-metabolite associations by manual literature curation
Measurement: association by literature curation

Genes (34):
- LIPF (lipase F, gastric type)
- APOC3 (apolipoprotein C3)
- CD36 (CD36 molecule (CD36 blood group))
- LIPA (lipase A, lysosomal acid type)
- PNLIP (pancreatic lipase)
- APOB (apolipoprotein B)
- LIPG (lipase G, endothelial type)
- APOA4 (apolipoprotein A4)
- DGAT2 (diacylglycerol O-acyltransferase 2)
- PNLIPRP1 (pancreatic lipase related protein 1)
- CES1 (carboxylesterase 1)
- CPT1A (carnitine palmitoyltransferase 1A)
- CPT1B (carnitine palmitoyltransferase 1B)
- LIPC (lipase C, hepatic type)
- SLC27A1 (solute carrier family 27 member 1)
- MTTP (microsomal triglyceride transfer protein)
- PLB1 (phospholipase B1)
- LPL (lipoprotein lipase)
- MGLL (monoglyceride lipase)
- P4HB (prolyl 4-hydroxylase subunit beta)
- CEL (carboxyl ester lipase)
- MOGAT3 (monoacylglycerol O-acyltransferase 3)
- MOGAT2 (monoacylglycerol O-acyltransferase 2)
- LIPE (lipase E, hormone sensitive type)
- PNLIPRP2 (pancreatic lipase related protein 2 (gene/pseudogene))
- MOGAT1 (monoacylglycerol O-acyltransferase 1)
- PNPLA4 (patatin like domain 4, phospholipase and triacylglycerol lipase)
- CPT2 (carnitine palmitoyltransferase 2)
- PNPLA3 (patatin like domain 3, 1-acylglycerol-3-phosphate O-acyltransferase)
- APOA1 (apolipoprotein A1)
- CETP (cholesteryl ester transfer protein)
- DGAT1 (diacylglycerol O-acyltransferase 1)
- APOA5 (apolipoprotein A5)
- APOE (apolipoprotein E)
